# immunodeficiency 73b with defective neutrophil chemotaxis and lymphopenia

Organism: Mus musculus
Source: Alliance of Genome Resources disease annotations
Evidence codes: IEA electronic annotation; TAS traceable author statement

A combined immunodeficiency characterized by onset of recurrent infections in infancy or early childhood and variable immune system abnormalities including B- and T-cell lymphopenia, decreased immunoglobulin subsets, decreased TCR excision circles and dysfunctional T cells, decreased NK cells, neutropenia, and impaired neutrophil chemotaxis that has material basis in heterozygous gain-of-function mutation in the RAC2 gene on chromosome 22q13.1.

Associated genes (1):
- Rac2 (Rac family small GTPase 2): implicated, TAS (Rac2<em1Shl>) PMID:30723080 | implicated via orthology, IEA based on RAC2 (Hsa)

Identifier: DOID:0112061
Synonyms: IMD73B; Immunodeficiency 73B
Parent terms: is a autosomal dominant disease; is a combined immunodeficiency
